microRNA set: Cst6
Species: Mus musculus
Database: miEAA, miRTarBase mature

microRNAs (11):
- mmu-miR-1195
- mmu-miR-3089-5p
- mmu-miR-329-3p
- mmu-miR-362-3p
- mmu-miR-431-5p
- mmu-miR-466i-3p
- mmu-miR-539-5p
- mmu-miR-665-3p
- mmu-miR-669e-5p
- mmu-miR-690
- mmu-miR-804
